Gene set: Kidney_CT1_Descending Thin Limb Cell
Species: Homo sapiens
Database: Harmonizome dataset HuBMAP ASCT+B Annotations
Link: http://purl.obolibrary.org/obo/CL_1001111
Set type: cell type
Association: gene-cell type associations from curated genetic association studies
Measurement: association by various assays and literature curation

Genes (7):
CDH1, CRYAB, SATB2, SLC44A5, SPP1, VCAM1, VIM
